rna polymerase complex
Homo sapiens, Harmonizome dataset GO Cellular Component Annotations 2015

Any complex that possesses RNA polymerase activity; generally comprises a catalytic subunit and one or more additional subunits. (Gene Ontology, GO_0030880)

Link: http://amigo.geneontology.org/amigo/term/GO:0030880
Set type: cellular component

Genes (46):
- CCNC (cyclin C)
- CCNQ (cyclin Q)
- CHD6 (chromodomain helicase DNA binding protein 6)
- CRCP (CGRP receptor component)
- ERCC5 (ERCC excision repair 5, endonuclease)
- MYO6 (myosin VI)
- POLR1A (RNA polymerase I subunit A)
- POLR1B (RNA polymerase I subunit B)
- POLR1C (RNA polymerase I and III subunit C)
- POLR1D (RNA polymerase I and III subunit D)
- POLR1E (RNA polymerase I subunit E)
- POLR1F (RNA polymerase I subunit F)
- POLR1G (RNA polymerase I subunit G)
- POLR1H (RNA polymerase I subunit H)
- POLR2A (RNA polymerase II subunit A)
- POLR2B (RNA polymerase II subunit B)
- POLR2C (RNA polymerase II subunit C)
- POLR2D (RNA polymerase II subunit D)
- POLR2E (RNA polymerase II, I and III subunit E)
- POLR2F (RNA polymerase II, I and III subunit F)
- POLR2G (RNA polymerase II subunit G)
- POLR2H (RNA polymerase II, I and III subunit H)
- POLR2I (RNA polymerase II subunit I)
- POLR2J (RNA polymerase II subunit J)
- POLR2K (RNA polymerase II, I and III subunit K)
- POLR2L (RNA polymerase II, I and III subunit L)
- POLR2M (RNA polymerase II subunit M)
- POLR3A (RNA polymerase III subunit A)
- POLR3B (RNA polymerase III subunit B)
- POLR3C (RNA polymerase III subunit C)
- POLR3D (RNA polymerase III subunit D)
- POLR3F (RNA polymerase III subunit F)
- POLR3G (RNA polymerase III subunit G)
- POLR3GL (RNA polymerase III subunit GL)
- POLR3H (RNA polymerase III subunit H)
- POLR3K (RNA polymerase III subunit K)
- PPARGC1A (PPARG coactivator 1 alpha)
- RECQL5 (RecQ like helicase 5)
- RPAP2 (RNA polymerase II associated protein 2)
- RPRD1A (regulation of nuclear pre-mRNA domain containing 1A)
- RPRD1B (regulation of nuclear pre-mRNA domain containing 1B)
- RPRD2 (regulation of nuclear pre-mRNA domain containing 2)
- TENT2 (terminal nucleotidyltransferase 2)
- TERT (telomerase reverse transcriptase)
- URI1 (URI1 prefoldin like chaperone)
- ZNF768 (zinc finger protein 768)
